Organism: Homo sapiens
Source: Probes & Drugs

Targets (6):
- HDAC1 (histone deacetylase 1): biochemical pActivity 5.98
- HDAC8 (histone deacetylase 8): biochemical pActivity 5.31
- NCOR1 (nuclear receptor corepressor 1): biochemical pActivity 4.18
- HDAC2 (histone deacetylase 2): biochemical pActivity 5.68
- HDAC6 (histone deacetylase 6): biochemical pActivity 4.93
- HDAC3 (histone deacetylase 3): biochemical pActivity 6.61

Compound: PT3
